PKC-zeta messenger RNA (PRKCZ mRNA)
Therapeutic Target Database, literature-reported target

Gene: PRKCZ
Synonyms: Protein kinase C zeta type (mRNA); PKC2 (mRNA); NPKC-zeta (mRNA)
Class: mRNA target
EC number: EC 2.7.11.13
Function: Upon lipopolysaccharide (LPS) treatment in macrophages, or following mitogenic stimuli, functions downstream of PI3K to activate MAP2K1/MEK1-MAPK1/ERK2 signaling cascade independently of RAF1 activation. Required for insulin-dependent activation of AKT3, but may function as an adapter rather than a direct activator. Upon insulin treatment may act as a downstream effector of PI3K and contribute to the activation of translocation of the glucose transporter SLC2A4/GLUT4 and subsequent glucose transport in adipocytes. In EGF-induced cells, binds and activates MAP2K5/MEK5-MAPK7/ERK5 independently of its kinase activity and can activate JUN promoter through MEF2C. Through binding with SQSTM1/p62, functions in interleukin-1 signaling and activation of NF-kappa-B with the specific adapters RIPK1 and TRAF6. Participates in TNF-dependent transactivation of NF-kappa-B by phosphorylating and activating IKBKB kinase, which in turn leads to the degradation of NF-kappa-B inhibitors. In migrating astrocytes, forms a cytoplasmic complex with PARD6A and is recruited by CDC42 to function in the establishment of cell polarity along with the microtubule motor and dynein. In association with FEZ1, stimulates neuronal differentiation in PC12 cells. In the inflammatory response, is required for the T-helper 2 (Th2) differentiation process, including interleukin production, efficient activation of JAK1 and the subsequent phosphorylation and nuclear translocation of STAT6. May be involved in development of allergic airway inflammation (asthma), a process dependent on Th2 immune response. In the NF-kappa-B-mediated inflammatory response, can relieve SETD6-dependent repression of NF-kappa-B target genes by phosphorylating the RELA subunit at 'Ser-311'. In vein endothelial cells treated with the oxidant peroxynitrite, phosphorylates STK11 leading to nuclear export of STK11, subsequent inhibition of PI3K/Akt signaling, and increased apoptosis. Phosphorylates VAMP2 in vitro. Calcium- and diacylglycerol-independent serine/threonine-protein kinase that functions in phosphatidylinositol 3-kinase (PI3K) pathway and mitogen-activated protein (MAP) kinase cascade, and is involved in NF-kappa-B activation, mitogenic signaling, cell proliferation, cell polarity, inflammatory response and maintenance of long-term potentiation (LTP).

Drugs by highest clinical status
Terminated: BALANOL (inhibitor)
Investigative: ISIS 9008; ISIS 9022; ISIS 9023; ISIS 9007; ISIS 9025; Go 6983 (inhibitor); LY-326449 (inhibitor)
